congenital cornea plana
Homo sapiens, GenCC gene-disease validity submissions

Identifier: MONDO:0018888

Genes (1):
- KERA (keratocan): supportive (autosomal dominant, Orphanet) PMID:10802664
